axons
Homo sapiens, Harmonizome dataset GeneRIF Biological Term Annotations

Set type: biological term
Association: gene-biological term associations from literature-supported statements describing functions of genes
Measurement: association by literature curation

Genes (96):
- ADAM22 (ADAM metallopeptidase domain 22)
- AKT1 (AKT serine/threonine kinase 1)
- APP (amyloid beta precursor protein)
- AQP4 (aquaporin 4)
- ARHGAP32 (Rho GTPase activating protein 32)
- BAK1 (BCL2 antagonist/killer 1)
- BAX (BCL2 associated X, apoptosis regulator)
- BCL2 (BCL2 apoptosis regulator)
- BCL2L1 (BCL2 like 1)
- BOC (BOC cell adhesion associated, oncogene regulated)
- CHRNA7 (cholinergic receptor nicotinic alpha 7 subunit)
- CHST1 (carbohydrate sulfotransferase 1)
- CLASP2 (cytoplasmic linker associated protein 2)
- CNR1 (cannabinoid receptor 1)
- CNTN2 (contactin 2)
- CNTNAP2 (contactin associated protein 2)
- COL17A1 (collagen type XVII alpha 1 chain)
- COPA (coat protein complex I subunit alpha)
- CYFIP1 (cytoplasmic FMR1 interacting protein 1)
- DCAF8 (DDB1 and CUL4 associated factor 8)
- DCN (decorin)
- DHPS (deoxyhypusine synthase)
- DPYSL2 (dihydropyrimidinase like 2)
- FAF1 (Fas associated factor 1)
- FAM168B (family with sequence similarity 168 member B)
- FGF13 (fibroblast growth factor 13)
- FGF2 (fibroblast growth factor 2)
- GAPDH (glyceraldehyde-3-phosphate dehydrogenase)
- GAS6 (growth arrest specific 6)
- GBE1 (1,4-alpha-glucan branching enzyme 1)
- GDI1 (GDP dissociation inhibitor 1)
- GHRL (ghrelin and obestatin prepropeptide)
- GJA1 (gap junction protein alpha 1)
- GJB1 (gap junction protein beta 1)
- GRP (gastrin releasing peptide)
- HIF1A (hypoxia inducible factor 1 subunit alpha)
- KCNC1 (potassium voltage-gated channel subfamily C member 1)
- KCNC4 (potassium voltage-gated channel subfamily C member 4)
- KCNQ2 (potassium voltage-gated channel subfamily Q member 2)
- KIF11 (kinesin family member 11)
- KIF5B (kinesin family member 5B)
- KISS1R (KISS1 receptor)
- LHX9 (LIM homeobox 9)
- LRFN5 (leucine rich repeat and fibronectin type III domain containing 5)
- LRRC4C (leucine rich repeat containing 4C)
- LRRK2 (leucine rich repeat kinase 2)
- MAPT (microtubule associated protein tau)
- MDGA2 (MAM domain containing glycosylphosphatidylinositol anchor 2)
- MFN2 (mitofusin 2)
- MTOR (mechanistic target of rapamycin kinase)
- NEFL (neurofilament light chain)
- NF2 (NF2, moesin-ezrin-radixin like (MERLIN) tumor suppressor)
- NFASC (neurofascin)
- NFKBIA (NFKB inhibitor alpha)
- NGF (nerve growth factor)
- NMNAT1 (nicotinamide nucleotide adenylyltransferase 1)
- NPR2 (natriuretic peptide receptor 2)
- NRG1 (neuregulin 1)
- NRN1 (neuritin 1)
- NTF3 (neurotrophin 3)
- NTN1 (netrin 1)
- NTNG1 (netrin G1)
- NTRK2 (neurotrophic receptor tyrosine kinase 2)
- P2RX7 (purinergic receptor P2X 7)
- PLS3 (plastin 3)
- PRPH (peripherin)
- PTEN (phosphatase and tensin homolog)
- PTGDS (prostaglandin D2 synthase)
- PVALB (parvalbumin)
- RAB11FIP1 (RAB11 family interacting protein 1)
- RET (ret proto-oncogene)
- RHEB (Ras homolog, mTORC1 binding)
- RTN4R (reticulon 4 receptor)
- SCN2A (sodium voltage-gated channel alpha subunit 2)
- SCN2B (sodium voltage-gated channel beta subunit 2)
- SCN8A (sodium voltage-gated channel alpha subunit 8)
- SCN9A (sodium voltage-gated channel alpha subunit 9)
- SH3PXD2A (SH3 and PX domains 2A)
- SHH (sonic hedgehog signaling molecule)
- SLC17A6 (solute carrier family 17 member 6)
- SLC17A7 (solute carrier family 17 member 7)
- SLC18A3 (solute carrier family 18 member A3)
- SLC32A1 (solute carrier family 32 member 1)
- SLIT1 (slit guidance ligand 1)
- SLIT2 (slit guidance ligand 2)
- SMN1 (survival of motor neuron 1, telomeric)
- SNCA (synuclein alpha)
- SOD1 (superoxide dismutase 1)
- SPAST (spastin)
- TBCE (tubulin folding cofactor E)
- TOR1A (torsin family 1 member A)
- TPI1 (triosephosphate isomerase 1)
- TRPM8 (transient receptor potential cation channel subfamily M member 8)
- TRPV1 (transient receptor potential cation channel subfamily V member 1)
- TRPV3 (transient receptor potential cation channel subfamily V member 3)
- TRPV4 (transient receptor potential cation channel subfamily V member 4)
